pancreas induction
Danio rerio, FishEnrichr library Phenotype GeneRIF

Set type: genes linked to the term through PubMed papers that mention both

Genes (12):
apc, bmp2a, cdk4, fgf10a, fgf24, fhl1b, ihha, lzts2a, mnx1, pax6a, shha, tp53
